# response to glucocorticoid

Organism: Rattus norvegicus
Source: Gene Ontology annotations
Aspect: biological process
Evidence codes: IDA direct assay; IEA electronic annotation; IEP expression pattern; IMP mutant phenotype; ISO sequence orthology; ISS sequence or structural similarity

Any process that results in a change in state or activity of a cell or an organism (in terms of movement, secretion, enzyme production, gene expression, etc.) as a result of a glucocorticoid stimulus. Glucocorticoids are hormonal C21 corticosteroids synthesized from cholesterol with the ability to bind with the cortisol receptor and trigger similar effects. Glucocorticoids act primarily on carbohydrate and protein metabolism, and have anti-inflammatory effects.

Genes annotated directly (123):
- A2m (alpha-2-macroglobulin): involved in, IEP PMID:2436819
- Abca3 (ATP binding cassette subfamily A member 3): involved in, IEP PMID:15369786
- Abcb4 (ATP binding cassette subfamily B member 4): involved in, IEP PMID:12429353
- Acadm (acyl-CoA dehydrogenase medium chain): involved in, IEP PMID:8615829
- Acads (acyl-CoA dehydrogenase short chain): involved in, IEP PMID:8226958
- Adipoq (adiponectin, C1Q and collagen domain containing): involved in, IEP PMID:16785610
- Adm (adrenomedullin): involved in, IEP PMID:16735801
- Agl (amylo-alpha-1,6-glucosidase and 4-alpha-glucanotransferase): involved in, IDA PMID:120213
- Agxt (alanine--glyoxylate aminotransferase): involved in, IDA PMID:167860
- Aif1 (allograft inflammatory factor 1): involved in, IEP PMID:17265048
- Alad (aminolevulinate dehydratase): involved in, IEP PMID:12596873
- Aldh3a1 (aldehyde dehydrogenase 3 family, member A1): involved in, IDA PMID:10101022
- Aldob (aldolase, fructose-bisphosphate B): involved in, IEP PMID:9473304
- Alpl (alkaline phosphatase, biomineralization associated): involved in, IDA PMID:2039500
- Anxa1 (annexin A1): involved in, IEP PMID:17283243
- Anxa3 (annexin A3): involved in, IEP PMID:16819165
- Apoa2 (apolipoprotein A2): involved in, IEP PMID:1903065
- Aqp4 (aquaporin 4): involved in, IEP PMID:21724913
- Areg (amphiregulin): involved in, IMP PMID:1530950
- Ass1 (argininosuccinate synthase 1): involved in, IDA PMID:8923475
- Bad (BCL2-associated agonist of cell death): involved in, IEP PMID:15845918
- Bche (butyrylcholinesterase): involved in, IDA PMID:16179131
- Bckdha (branched chain keto acid dehydrogenase E1 subunit alpha): involved in, IEP PMID:8034710
- Bckdhb (branched chain keto acid dehydrogenase E1 subunit beta): involved in, IEP PMID:8034710
- Bcl2 (BCL2, apoptosis regulator): acts upstream of or within, ISO | involved in, IEA
- Bglap (bone gamma-carboxyglutamate protein): involved in, IEP PMID:19966384
- Birc5 (baculoviral IAP repeat-containing 5): involved in, IEP PMID:17112829
- Bmp4 (bone morphogenetic protein 4): involved in, IEP PMID:17537984
- Bmp6 (bone morphogenetic protein 6): involved in, IEP PMID:9202223
- C1qb (complement C1q B chain): involved in, IEP PMID:9214457
- C3 (complement C3): involved in, IEP PMID:11566438
- Cartpt (CART prepropeptide): involved in, IEP PMID:12872289
- Casp3 (caspase 3): involved in, IEP PMID:18288275
- Cav1 (caveolin 1): involved in, IEP PMID:17537407
- Cckar (cholecystokinin A receptor): involved in, IEP PMID:7977738
- Ccl1 (C-C motif chemokine ligand 1): involved in, IEP PMID:11157384
- Ccl2 (C-C motif chemokine ligand 2): involved in, IEP PMID:19210118
- Ccl5 (C-C motif chemokine ligand 5): involved in, IEP PMID:18476425
- Ccnd1 (cyclin D1): involved in, IEP PMID:16707792
- Cdkn1a (cyclin-dependent kinase inhibitor 1A): involved in, IEP PMID:11809910
- Cdo1 (cysteine dioxygenase type 1): involved in, IDA PMID:7419499
- Cpn1 (carboxypeptidase N subunit 1): involved in, IDA PMID:10485340
- Cps1 (carbamoyl-phosphate synthase 1): involved in, IEP PMID:17397987; IEP PMID:8985169
- Cryaa (crystallin, alpha A): involved in, IEP PMID:18626730
- Ctsl (cathepsin L): involved in, IEP PMID:15705658
- Cxcl1 (C-X-C motif chemokine ligand 1): involved in, IEP PMID:20728373
- Cxcl2 (C-X-C motif chemokine ligand 2): involved in, IEP PMID:20728373
- Cyp3a23-3a1 (cytochrome P450, family 3, subfamily a, polypeptide 23-polypeptide 1): involved in, IEP PMID:15349958
- Dpyd (dihydropyrimidine dehydrogenase): involved in, IEP PMID:9819714
- Dusp1 (dual specificity phosphatase 1): involved in, IEP PMID:17403137
- Fabp4 (fatty acid binding protein 4): involved in, IEP PMID:12704799
- Flg (filaggrin): involved in, IEP PMID:9740236
- Fn1 (fibronectin 1): involved in, IEP PMID:15539768
- Ghr (growth hormone receptor): involved in, IEP PMID:12162495
- Ghrhr (growth hormone releasing hormone receptor): involved in, IEA; ISO
- Got1 (glutamic-oxaloacetic transaminase 1): involved in, IEA; ISO
- H19 (H19 imprinted maternally expressed transcript): involved in, IEP PMID:8981228
- Hif1a (hypoxia inducible factor 1 subunit alpha): involved in, IEP PMID:18385541
- Hmgcs2 (3-hydroxy-3-methylglutaryl-CoA synthase 2): involved in, IEP PMID:9546617
- Hnmt (histamine N-methyltransferase): involved in, IEP PMID:2717067
- Hp (haptoglobin): involved in, IEP PMID:9749840
- Hsd11b2 (hydroxysteroid 11-beta dehydrogenase 2): involved in, IEP PMID:19490994
- Hspd1 (heat shock protein family D (Hsp60) member 1): involved in, IEP PMID:21854881
- Igf1 (insulin-like growth factor 1): involved in, IEP PMID:19359918
- Igfbp2 (insulin-like growth factor binding protein 2): involved in, IEP PMID:15705658
- Il10 (interleukin 10): involved in, IEP PMID:16827395; ISS; IEA; ISO
- Il1b (interleukin 1 beta): involved in, IEP PMID:17621647
- Il22 (interleukin 22): involved in, IEP PMID:19664145
- Il6r (interleukin 6 receptor): involved in, IEP PMID:7814800
- Insr (insulin receptor): involved in, IEP PMID:18401942
- Kcnj10 (potassium inwardly-rectifying channel, subfamily J, member 10): involved in, IEP PMID:20466875
- Kras (KRAS proto-oncogene, GTPase): involved in, IEP PMID:1420288; IEP PMID:16543373
- Lcat (lecithin cholesterol acyltransferase): involved in, IDA PMID:1420288
- Lipc (lipase C, hepatic type): involved in, IEP PMID:15271879
- Map2k1 (mitogen activated protein kinase kinase 1): involved in, IDA PMID:11872750
- Mdk (midkine): involved in, IEP PMID:12495930
- Mgp (matrix Gla protein): involved in, IEP PMID:12754193
- Mif (macrophage migration inhibitory factor): involved in, IEP PMID:17565848
- Mstn (myostatin): involved in, IEP PMID:16919545; IEA
- Ngf (nerve growth factor): involved in, IEP PMID:19200610
- Nr3c1 (nuclear receptor subfamily 3, group C, member 1): involved in, IEA
- Oxt (oxytocin/neurophysin I prepropeptide): involved in, IEP PMID:17553493
- Pam (peptidylglycine alpha-amidating monooxygenase): involved in, IEP PMID:10347250
- Pcsk1 (proprotein convertase subtilisin/kexin type 1): involved in, IEP PMID:11751617
- Pdx1 (pancreatic and duodenal homeobox 1): involved in, IEP PMID:15331541
- Pfkfb1 (6-phosphofructo-2-kinase/fructose-2,6-biphosphatase 1): involved in, IEP PMID:7593243; IEP PMID:8131849
- Pik3r1 (phosphoinositide-3-kinase regulatory subunit 1): involved in, IDA PMID:15187100
- Pla2g4a (phospholipase A2 group 4A): involved in, IEP PMID:10092307
- Pnliprp1 (pancreatic lipase-related protein 1): involved in, IEP PMID:8967484
- Pnliprp2 (pancreatic lipase related protein 2): involved in, IEP PMID:8967484
- Ppargc1b (PPARG coactivator 1 beta): involved in, IEP PMID:12807885
- Ptgds (prostaglandin D2 synthase): involved in, IEP PMID:14618091
- Ptgs2 (prostaglandin-endoperoxide synthase 2): involved in, IEP PMID:18657281
- Ptpru (protein tyrosine phosphatase, receptor type, U): involved in, IEP PMID:17457373
- Rhoa (ras homolog family member A): involved in, IEP PMID:18391481
- Rps6kb1 (ribosomal protein S6 kinase B1): involved in, IEP PMID:14630710; IEA
- Rxra (retinoid X receptor alpha): involved in, IEP PMID:17483744; IMP PMID:19008781
- S100b (S100 calcium binding protein B): involved in, IEP PMID:16112204
- Scgb1a1 (secretoglobin family 1A member 1): involved in, IEP PMID:9505268
- Sdc1 (syndecan 1): involved in, IEP PMID:16622173
- Sfrp4 (secreted frizzled-related protein 4): involved in, IEP PMID:16540541
- Sftpa1 (surfactant protein A1): involved in, IEP PMID:2015097
- Sftpb (surfactant protein B): involved in, IEP PMID:10830305
- Sftpc (surfactant protein C): involved in, IEP PMID:1319687
- Sftpd (surfactant protein D): involved in, IEP PMID:8292379
- Shc1 (SHC adaptor protein 1): involved in, IEP PMID:10612430
- Si (sucrase-isomaltase): involved in, IEP PMID:9618286
- Slc9a3 (solute carrier family 9 member A3): involved in, IEP PMID:17095646
- Slco1b2 (solute carrier organic anion transporter family member 1B2): involved in, IEP PMID:19118567
- Socs3 (suppressor of cytokine signaling 3): involved in, IEP PMID:10998044
- Sparc (secreted protein acidic and cysteine rich): involved in, IEP PMID:9232954
- Sult1a1 (sulfotransferase family 1A member 1): involved in, IMP PMID:14570770
- Tat (tyrosine aminotransferase): involved in, IDA PMID:16307467
- Tlr4 (toll-like receptor 4): involved in, IEP PMID:19141191
- Tnf (tumor necrosis factor): involved in, IEA; ISO
- Tph2 (tryptophan hydroxylase 2): involved in, IEP PMID:17595225
- Trim63 (tripartite motif containing 63): involved in, IEP PMID:11679633
- Tyms (thymidylate synthetase): involved in, IEP PMID:2707640
- Ucn (urocortin): involved in, IEP PMID:16427607
- Ucp3 (uncoupling protein 3): involved in, IEP PMID:18591261
- Ugt1a1 (UDP glucuronosyltransferase family 1 member A1): involved in, IEP PMID:11829457
- Wnt5a (Wnt family member 5A): involved in, IEP PMID:17911382
- Wnt7b (Wnt family member 7B): involved in, IEP PMID:19099732

Genes annotated directly: acts upstream of or within, ISO (7):
- Abcc1 (ATP binding cassette subfamily C member 1)
- Acsbg1 (acyl-CoA synthetase bubblegum family member 1)
- Fas (Fas cell surface death receptor)
- Fkrp (fukutin related protein)
- Fosl2 (FOS like 2, AP-1 transcription factor subunit)
- Gpr83 (G protein-coupled receptor 83)
- Hmgb1 (high mobility group box 1)

Genes annotated directly: involved in, ISO (5):
Adam9, Calcr, Il1rn, Il6, Pdcd7

Further genes annotated to more specific terms (196):
Ddit4, Nf1, Atp2b1, Ggcx, Cyp11b1, Cacna1g, Arg1, Zfp36l1, Mfn1, Avpr1a, Stc1, Ahr, Ifnb1, Srd5a1, Lmnb1, Hdac6, Cyp11a1, Agtr1a, Hmbs, Errfi1, Gba1, Tk1, Erbb2, Junb, AABR07013776.1,
Ep300, Fam107a, Ace, Ugt1a3, Mir21, Ucn3, Ugt2b1, Il17a, RT1-Bb, Cflar, Igfbp7, Nos2, Ptafr, Nefl, Orm1, Usp8, Pcna, Erbb4, Scnn1a, Atp5f1a, Sstr4, Ptgs1, Bax, Asl, Prkca,
Ube2l3, Andpro, Ccne1, Comt, Arnt, Flt3, Icam1, Fech, Mettl21c, Scnn1g, Cbx3, Tdo2, Pnmt, L1cam, Ugt1a8, Reln, Gstp1, Calm3, Muc5ac, Grin2b, Aqp1, Tbx2, Dspp, Afp, Bmi1,
Ucn2, Htr7, Hnrnpu, Nrg1, Hsd3b1, Smyd3, Eif4e, Esr2, Fosb, Cyp3a9, Slc18a2, Foxo3, Hey1, Pik3ca, Trh, Aanat, Serpine1, Zfp36, Ugt1a7c, Igf1r, Rpl32, Mir455, Dnmt3b, RT1-Db1, Fos,
Gad2, Nr3c2, Ghsr, Abcg2, Neurod1, Abcc2, Cldn1, Egfr, Glb1, Abcb1a, Ghrh, mt-Nd3, Runx2, Pebp1, Calm2, Mfn2, Pck1, Isl1, Gkn2, Sstr2, Bdh1, Arg2, Lepr, Ctsb, Jak2,
Crhr2, Nos3, Acvr1, Tfap4, Pck2, Zfp36l2, Serpinf1, Serpina3n, Fosl1, Gjb2, Hdac3, Gsk3b, Agtr2, Axin2, Edn1, Hsd3b2, Adrb2, Ugt1a5, Sstr5, Mir155, Epo, Star, Tbx21, Grm5, Igfals,
Tgfb1, Crh, Etnppl, Slit3, Txn1, Prkn, Th, Pappa, Foxo1, Bcl2l1, Eif4ebp1, Cad, Ntrk3, Casp9, Por, Fbxo32, Klf9, Plat, Ephx1, Maob, Sstr3, Nts, Calm1, Myod1, RT1-Ba,
Mir125a, Agtr1b, Cyp1b1, Rest, Cpe, Gsk3a, Ccnd2, Gdnf, Slit2, Npas4, Hsd17b3, Hnf4a, Ucp2, Serpina7, Adcyap1, Vegfa, Ugt1a2, Eln, Zfp764l1, Ugt1a6a, Ugt2b15

Identifier: GO:0051384
Synonyms: response to glucocorticoid stimulus
Parent terms: is a response to corticosteroid
Child terms with annotated genes: response to corticosterone (51); response to cortisone (4); response to cortisol (11); cellular response to glucocorticoid stimulus (131); response to dexamethasone (124)
